Organism: Mus musculus
Source: Mouse Genome Informatics, Mammalian Phenotype annotations of single-gene genotypes

Genes whose perturbation gives this phenotype (1):
- Scn8a (sodium channel, voltage-gated, type VIII, alpha): Scn8a<med-jo2J>/Scn8a<med-jo2J>

Phenotype: cervical vertebrae degeneration
retrogressive pathologic change of any or all of the seven bony segments of the spine located anterior to the thoracic vertebrae and caudal to the skull
Identifier: MP:0004709
Parent terms: is a abnormal cervical vertebrae morphology
